# V5L.a nucleus

Organism: Caenorhabditis elegans
Source: Alliance of Genome Resources curated wild-type expression

nucleus of pedigree V5L.a

Genes expressed here (1):
- pop-1 (Protein pop-1): (Nematoda Life Stage, immunohistochemistry) PMID:11171341

Identifier: WBbt:0003067
Parent terms: is a continuant; is a nucleus; is a Nucleus; part of V5L.a; part of hyp7 syncytium male; part of hyp7 syncytium hermaphrodite
